# anauxetic dysplasia 2

Organism: Rattus norvegicus
Source: Rat Genome Database disease ontology annotations
Evidence codes: ISO sequence orthology

A spondyloepimetaphyseal dysplasia that is has material basis in homozygous or compound heterozygous mutation in the POP1 gene on chromosome 8q22.

Genes annotated directly (1):
- Pop1 (POP1 ribonuclease P/MRP subunit): ISO from OMIM; ISO from ClinVar PMID:21455487

Identifier: DOID:0080962
Synonyms: ANXD2; POP1-RELATED CONDITION
Parent terms: is a autosomal recessive disease; is a anauxetic dysplasia
